microRNA set: CCDC174
Species: Homo sapiens
Database: miEAA, miRTarBase mature

microRNAs (38):
- hsa-miR-192-5p
- hsa-miR-6777-3p
- hsa-miR-3667-3p
- hsa-miR-329-3p
- hsa-miR-6734-3p
- hsa-miR-7151-3p
- hsa-miR-6845-3p
- hsa-miR-215-5p
- hsa-miR-5196-3p
- hsa-miR-3680-5p
- hsa-miR-4672
- hsa-miR-4756-3p
- hsa-miR-6823-3p
- hsa-miR-6515-3p
- hsa-miR-3183
- hsa-miR-483-3p
- hsa-miR-1260b
- hsa-miR-3124-3p
- hsa-miR-362-3p
- hsa-miR-4723-3p
- hsa-miR-3941
- hsa-miR-6794-3p
- hsa-miR-3925-5p
- hsa-miR-6837-3p
- hsa-miR-466
- hsa-miR-7111-3p
- hsa-miR-138-1-3p
- hsa-miR-1260a
- hsa-miR-8485
- hsa-miR-6504-3p
- hsa-miR-6769b-3p
- hsa-miR-6881-3p
- hsa-miR-4438
- hsa-miR-877-3p
- hsa-miR-3919
- hsa-miR-587
- hsa-miR-603
- hsa-miR-4787-3p
